Organism: Homo sapiens
Source: miEAA, NPInter mature

microRNAs (7):
hsa-miR-182-3p, hsa-miR-296-3p, hsa-miR-326, hsa-miR-328-3p, hsa-miR-330-3p, hsa-miR-381-3p, hsa-miR-760

microRNA set: GNL1
